Factor: RAG1 (recombination activating 1)
Organism: Homo sapiens
Source: GTRD 20.06
Method: at least one ChIP-seq meta-cluster of the factor in the promoter, -1000 to +100 bp from the transcription start site

Bound genes (1298):
AAMDC, ABALON, ABCA1, ABCB9, ABCC5, ABCD3, ABHD10, ABHD16A, ABHD18, ABI1, ABLIM1, AC004156.1, AC005540.1, AC005786.2, AC006449.6, AC007029.1, AC008115.3, AC008543.5, AC008738.1, AC009570.1, AC009961.1, AC012358.3, AC013394.1, AC015912.3, AC022113.1,
AC025766.1, AC026202.2, AC026202.3, AC048341.2, AC064807.3, AC073508.3, AC074032.1, AC078846.1, AC079305.1, AC087623.2, AC090957.1, AC091271.1, AC103843.1, AC103858.1, AC104662.2, AC118553.1, AC119396.1, AC134772.1, ACAD10, ACAD11, ACOT13, ACSL3, ACTB, ACTL6A, ADA,
ADA2, ADAM10, ADAP2, ADD3, ADD3-AS1, ADIPOR1, ADORA2A, ADPGK, AGFG1, AGGF1, AIMP1, AK3, AKAP9, AKIRIN2, AKNA, AL023806.1, AL031665.2, AL033528.2, AL049780.2, AL136181.1, AL138831.1, AL138899.1, AL138966.2, AL138995.1, AL139288.1,
AL355001.2, AL359182.1, AL392046.1, AL450344.3, AL590787.1, AL592295.4, AL645941.3, ALG2, ALG3, ANAPC5, ANKRD13C-DT, ANKRD24, ANKRD44, ANKRD46, ANO6, ANO8, ANXA2R, AP001160.3, AP001269.4, AP005329.3, AP1S2, AP3S1, API5, APPBP2, APTX,
ARAP2, ARF1, ARHGAP26, ARHGDIB, ARHGEF37, ARID1A, ARID1B, ARID2, ARID3A, ARIH1, ARK2N, ARL4C, ARL5B, ARL6IP1, ARL6IP4, ARL8B, ARMC8, ARPC3, ARPP21, ARRDC2, ASB6, ASTE1, ATF1, ATG12, ATOSA,
ATP23, ATP2B1, ATP2B1-AS1, ATP5F1C, ATP5IF1, ATP5MC2, ATP6V1B2, ATR, ATRN, AUNIP, B2M, BBIP1, BBX, BCL11A, BCL11B, BCL2L1, BCOR, BDNF-AS, BIRC2, BLOC1S6, BMAL1, BMI1, BMS1P4, BMS1P4-AGAP5, BOD1L1,
BOLA1, BORCS5, BRAP, BRD1, BRD2, BRD4, BRF2, BRWD1, BTG2-DT, BUD13, BUD13-DT, BX323046.1, C11orf24, C11orf68, C17orf75, C1orf220, C21orf91, C2CD5, C4orf33, C6orf120, C6orf62, CARMIL2, CASP3, CASP7, CASP8,
CBLL1, CBLL1-AS1, CBLN3, CBX3, CBX3P2, CBX4, CCDC117, CCDC77, CCDC88A, CCNE2, CCNG2, CCNL1, CCT6B, CD1B, CD1C, CD1E, CD2, CD247, CD38, CD3D, CD3G, CD4, CD8A, CD99, CDC42,
CDC42SE1, CDC50A, CDC5L, CDIPT, CDIPTOSP, CDK13, CDKN2C, CDR2, CEP70, CERT1, CFAP298, CFAP298-TCP10L, CFLAR, CHAMP1, CHD2, CHI3L2, CHRNA3, CHTOP, CINP, CITED2, CLEC16A, CLEC2B, CLK1, CLTC, CMTR1,
CNIH1, CNOT4, CNOT6L, CNOT8, CNPY4, COA1, COA5, COPS5, COPS7B, COX16, COX19, COXFA4, CREBL2, CREM, CRLS1, CROCCP2, CRYZ, CSNK1A1, CSNK1G3, CSNK2A2, CSPP1, CSTF2T, CTDP1, CUL3, CUL4A,
CUL5, CWC25, CWC27, CWF19L1, CXCR4, CXXC5-AS1, CYB561D1, CYB5B, CYP4V2, CYP51A1, CYREN, DAP3, DAPK1, DCAF16, DCUN1D1, DDHD2, DDIT4, DDX17, DDX31, DDX46, DDX55, DEFA6, DGKA, DHX30, DIDO1,
DIPK2A, DIS3L2, DLST, DNAAF19, DNAJA1, DNAJB1, DNAJB11, DNAJB14, DNAJB6, DNAJC11, DNAJC2, DNAJC25, DNAJC25-GNG10, DNAJC27, DNAJC27-AS1, DNM2, DNMT3A, DNPH1, DNTT, DPP4, DPY30, DR1, DRAP1, DRG1, DRG2,
DTWD1, DUS2, DUSP12, DUSP2, DYNLT2, DYRK1A, EAPP, ECE2, EDEM1, EDEM3, EEF1A1, EEF1AKMT2, EEIG1, EFCAB7, EFTUD2, EHD1, EIF2A, EIF2B1, EIF2B4, EIF2D, EIF4A2, EIF4G2, ELF1, ELK3, ENPP3,
ENSG00000115239, ENSG00000139323, ENSG00000164053, ENSG00000177738, ENSG00000181222, ENSG00000186301, ENSG00000196295, ENSG00000196605, ENSG00000197536, ENSG00000197912, ENSG00000203321, ENSG00000213228, ENSG00000215878, ENSG00000223725, ENSG00000223745, ENSG00000224505, ENSG00000226253, ENSG00000227776, ENSG00000228144, ENSG00000228839, ENSG00000228956, ENSG00000229989, ENSG00000230021, ENSG00000230658, ENSG00000233672,
ENSG00000233673, ENSG00000233825, ENSG00000233850, ENSG00000234816, ENSG00000236153, ENSG00000237499, ENSG00000239445, ENSG00000239569, ENSG00000244036, ENSG00000244879, ENSG00000245322, ENSG00000245904, ENSG00000246560, ENSG00000248275, ENSG00000249673, ENSG00000251131, ENSG00000251279, ENSG00000251396, ENSG00000254732, ENSG00000255568, ENSG00000256028, ENSG00000256206, ENSG00000256377, ENSG00000256594, ENSG00000256861,
ENSG00000256950, ENSG00000257155, ENSG00000257252, ENSG00000258539, ENSG00000259349, ENSG00000259467, ENSG00000260170, ENSG00000260342, ENSG00000260641, ENSG00000261067, ENSG00000261423, ENSG00000262633, ENSG00000263963, ENSG00000264070, ENSG00000264538, ENSG00000266904, ENSG00000267416, ENSG00000269961, ENSG00000271853, ENSG00000271991, ENSG00000272888, ENSG00000272931, ENSG00000272933, ENSG00000273004, ENSG00000273270,
ENSG00000274430, ENSG00000275559, ENSG00000275645, ENSG00000276784, ENSG00000277602, ENSG00000279212, ENSG00000279865, ENSG00000280122, ENSG00000280177, ENSG00000280331, ENSG00000281501, ENSG00000282278, ENSG00000282827, ENSG00000282988, ENSG00000283233, EPB41, EPC1-AS1, EPHB6, EPM2A-DT, EPRS1, ERBIN, ERCC5, ERLEC1, ERMARD, ETS1,
EXOC2, EZH2, EZR, FAF1, FAM168A, FAM187A, FAM227A, FAM227B, FAM229B, FANCG, FBXO11, FBXO24, FBXO30, FBXO4, FBXW7, FHIP2A, FHL2, FIP1L1, FIRRM, FITM2, FLI1, FLJ38576, FLNB, FMNL1, FOXO3,
FRA10AC1, FRMD6-AS1, G2E3, G6PD, GABPB1, GABPB2, GADD45A, GADD45B, GALK2, GALNT7-DT, GALT, GARS1, GATA3, GBF1, GCA, GCLM, GET1, GFI1, GGA3, GGPS1, GID8, GIT2, GLS, GLUD1P3, GLUL,
GNAQ, GNB2, GOLGA7, GOSR2, GPBP1, GPCPD1, GPLD1, GPR199P, GRAMD1B, GRAP2, GRSF1, GSK3B, GSK3B-DT, GTF2E2, GTF2H3, GTF2IRD1P1, GTPBP3, GUF1, GUK1, GVQW3, H1-10, H1-2, H1-4, H1-9P, H2AC16,
H2AC17, H2AC21, H2AC6, H2AC7, H2AC8, H2BC11, H2BC17, H2BC3, H2BC4, H2BC5, H2BC6, H2BC7, H2BC8, H2BC9, H3-3A, H3-3B, H3C1, H3C10, H3C12, H3C4, H4C6, HADHB, HAUS2, HAVCR2, HDAC7,
HDGF, HEBP2, HECA, HECTD1, HEIH, HERC3, HEXIM2, HINFP, HINT3, HIPK1, HIPK1-AS1, HIPK3, HIRA, HIVEP2, HMGB1, HMGB2, HNRNPA2B1, HNRNPH1, HNRNPU, HRK, HSD17B11, HSPA8, IDE, IDH1, IDH1-AS1,
IFI16, IFIH1, IFT57, IFTAP, IKBKB, IKBKB-DT, IKZF1, IL17RE, IL20RB, IL6ST, IL6ST-DT, ING2, INKA1, INTS15, INTS2, INTS6, INTS6-AS1, INTS8, IPO11, IRAG1-AS1, IRAG2, ITGA4, ITGAV, ITGB3BP, ITK,
ITM2C, ITPR1, ITPR1-DT, ITPR2, ITPRID2, IVNS1ABP, IZUMO4, JMJD1C, JPX, JUND, KANSL1, KANSL1-AS1, KANSL2, KAT14, KAT6B, KCMF1, KCNIP2-AS1, KDELR2, KDM5A, KDM5B, KHNYN, KIAA0753, KIAA0825, KIF2A, KIN,
KLC2, KLHL24, KLHL27, KLHL28, KLHL42, KLHL6, KLHL7, KMT2E, KMT5B, KRAS, KRR1, KYAT1, LAIR1, LAMP1, LAMTOR5, LAMTOR5-AS1, LARP1, LAT, LEF1, LINC00667, LINC01089, LINC01336, LINC01465, LINC01547, LINC01619,
LINC01891, LMAN2, LOC100505942, LOC100506235, LOC101927344, LOC101928053, LOC101929698, LOC105369728, LOC105371899, LOC122526780, LOC127814295, LOH12CR2, LRCH4, LRP12, LRP3, LRR1, LRRC34, LRRC37A5P, LRRC41, LRRC57, LRRC8A, LRRC8D, LRRFIP2, LSM11, MAD2L1BP,
MALAT1, MAML1, MANEA, MAP2K2, MAPK14, MAPK1IP1L, MAPKAPK3, MARK3, MBNL1, MBTPS2, MCCC1, MCFD2, MCM8-AS1, MCM9, MCMBP, MCPH1, MCUB, MDM2, MED17, MED23, MED7, MEF2A, MEMO1, METAP1, METAP2,
METTL18, METTL21A, METTL2B, MFSD11, MFSD8, MGAT4A, MIGA1, MINDY2, MINDY2-DT, MIR1302-3, MIR142HG, MIR3188, MIR3665, MIR3678, MIR3924, MIR4519, MIR4727, MIR4734, MIR5091, MIR5188, MIR5696, MIR6090, MIR638, MIR762HG, MIRLET7I,
MISO1, MITD1, MKLN1, MKLN1-AS, MKRN1, MKRN2, MMADHC, MOB1B, MOB3A, MOB4, MPHOSPH9, MPLKIP, MPPE1, MRPL1, MRPL13, MRPL16, MRPL24, MRPL30, MRPL38, MRPL40, MRPL44, MRPL9, MRPS18B, MRPS2, MRPS24,
MRPS27, MRPS31, MRPS31P5, MRPS35, MRPS7, MSL1, MSL2, MT-ND1, MT-ND4, MT-ND4L, MT-TL1, MT-TP, MT-TR, MTBP, MTCH1, MTCL2, MTCO3P12, MTERF4, MTMR4, MTND5P11, MTRFR, MX1, MXD1, MXI1, MYCBP2,
MYD88, MYL12A, MZB1, N4BP2, N4BP2L2, NCAPG, NCOA1, NDUFA10, NDUFA3, NDUFAF1, NDUFAF4, NDUFC1, NDUFS7, NDUFV3, NECAP1, NECAP2, NEIL1, NEK11, NEMF, NFATC3, NFE2L2, NFKBIA, NHLRC3, NIPBL, NIPSNAP2,
NLRX1, NMT2, NOL4L, NONO, NPHP3, NPHP3-ACAD11, NPLOC4, NR3C1, NRIP1, NSD3, NSL1, NSUN6, NT5C, NUBPL, NUDCD3, NUDT4, NUF2, NUP50, NUP50-DT, NUP54, NUP58, NXF1, OARD1, OAZ3, OGA,
OGFOD2, OR10T2, OSBPL5, OSCAR, OTUD1, PARL, PARP12, PARP8, PATL2, PBLD, PCBP1-AS1, PCBP2, PCDH9, PCID2, PCLAF, PDE6D, PDE7A, PDHX, PDIA5, PDS5B, PDSS1, PELI1, PELI2, PET117, PEX6,
PHF21A, PHIP, PHYH, PICALM, PIERCE1, PIEZO1, PIGN, PIK3CB, PIK3IP1, PIK3R1, PIP4K2A, PIP4P2, PJA2, PLAGL2, PLEKHA8P1, PLEKHF2, PLEKHG1, PLEKHM2, PNRC1, PNRC1-DT, PNRC2, POC1B-GALNT4, POFUT1, POLK, POLM,
POMP, POR, PPP1R10, PPP1R35, PPP1R9B, PPP3CB-AS1, PPP4C, PRIMPOL, PRKACB, PRORSD1P, PROSER1, PRXL2A, PSEN1, PSMA1, PSMC2, PSMD12, PSMD6, PSMD9, PSMF1, PSPH, PTAR1, PTBP3, PTCD2, PTK2B, PTK7,
PTPN2, PTPN4, PTPRA, PTPRK, PUM1, PURA, RAB2A, RAB40C, RAB6A, RABEP2, RAC1, RAC2, RAD23A, RAD52, RAF1, RAG1, RANBP9, RASA1, RASD1, RASSF5, RB1CC1, RBBP6, RBM25, RBM39, RBM5,
RBMX, RCE1, RELCH, REPS1, RERE, RESF1, REXO4, RFTN1, RGS10, RGS5, RHBDD1, RHOF, RHOH, RIMKLB, RINT1, RN7SL521P, RNA5SP21, RNF103-CHMP3, RNF126, RNF141, RNF144B, RNF149, RNF168, RNF19A, RNF216,
RNF34, RNF38, RNF6, RNU6-432P, ROBO1, ROCK1, RORC, RPL22L1, RPL28, RPL36, RPL38, RPL41, RPL4P1, RPS12, RPS15A, RPS29, RPSAP31, RPTOR, RRN3P1, RSAD1, RSF1, RSU1, RUVBL1, RWDD1, S100PBP,
SAMD8, SAR1B, SARAF, SARS1, SATB1, SCAF8, SCAMP1, SCAMP1-AS1, SCAMP2, SDE2, SEC23A, SEC23A-AS1, SEC23IP, SEC61B, SECISBP2L, SELENOH, SELENOOLP, SEMA7A, SEPSECS, SEPTIN9, SERP1, SERTAD2, SETD1B, SF3A3, SGK3,
SGPP1, SH3TC1, SHOC2, SIPA1L1, SIRT6, SKP1, SLA, SLAIN1, SLC16A10, SLC25A3, SLC33A1, SLC35A3, SLC35B3, SLC3A2, SLC46A3, SLC4A4, SLC71A1, SLC75A1, SLFN13, SLFN5, SLTM, SLX9, SMAD1, SMARCD2, SMARCE1,
SMC3, SMG1P1, SMG1P3, SMIM12, SMIM13, SMYD3, SNAPC3, SNHG12, SNHG5, SNHG7, SNORA16A, SNORD118, SNORD50B, SNRPA1, SNRPA1-DT, SNX17, SOS1, SPACA6, SPAST, SPEN-AS1, SPMIP4, SPNS1, SPRY1, SQOR, SRD5A3,
SREK1IP1, SRI, SRP9, SRSF2, SRSF3, SSBP2, SSBP3, ST20, ST20-MTHFS, ST3GAL6, ST8SIA4, STAG1, STAG1-DT, STAM, STAM-DT, STK17B, STK36, STOML2, STX16, STX16-NPEPL1, STX18, STX18-AS1, STYX, SUGCT, SUGT1,
SUGT1-DT, SUMO2, SUZ12, TAB2, TAF13, TAF1B, TAF1D, TAF6, TAMM41, TATDN3, TBC1D10C, TBC1D19, TBCCD1, TBCK, TBL1XR1, TBL3, TCF12, TDP2, TECPR2, TECR, TEDC1, TEFM, TGS1, THAP12, THAP2,
THEMIS, TIPRL, TLE4, TLE5, TM2D3, TMBIM4, TMEM101, TMEM167B, TMEM179B, TMEM222, TMEM30A-DT, TMEM35B, TMEM39A, TMEM41A, TMEM41B, TMEM68, TMSB4X, TNFAIP3, TNPO1, TNPO3, TOB2, TOGARAM1, TOP2B, TPI1P2, TRA2A,
TRA2B, TRAC, TRAF3IP3, TRAF6, TRAJ10, TRAJ11, TRAJ12, TRAJ13, TRAJ17, TRAJ18, TRAJ19, TRAJ20, TRAJ22, TRAJ23, TRAJ24, TRAJ25, TRAJ26, TRAJ27, TRAJ28, TRAJ29, TRAJ30, TRAJ31, TRAJ32, TRAJ33, TRAJ34,
TRAJ35, TRAJ38, TRAJ39, TRAJ4, TRAJ41, TRAJ42, TRAJ43, TRAJ44, TRAJ45, TRAJ46, TRAJ47, TRAJ48, TRAJ49, TRAJ51, TRAJ52, TRAJ53, TRAJ54, TRAJ56, TRAJ58, TRAJ59, TRAJ6, TRAJ60, TRAJ61, TRAJ7, TRAJ8,
TRAJ9, TRANK1, TRAPPC10, TRAT1, TRAV13-1, TRAV18, TRAV29DV5, TRAV30, TRAV40, TRAV8-3, TRAV8-6, TRBD1, TRBJ1-1, TRBJ1-2, TRBJ1-5, TRBJ1-6, TRBJ2-1, TRBJ2-2, TRBJ2-2P, TRBJ2-4, TRBJ2-5, TRBJ2-6, TRBJ2-7, TRD-AS1, TRDD3,
TRDJ1, TRIB2, TRIM11, TRIM25, TRIM33, TRIM52, TRIM8, TRIP4, TRIR, TRMT61B, TRNAU1AP, TSC22D3, TSC22D4, TSFM, TSLIG3B, TSPAN10, TSPAN5, TSPYL2, TTC7A, TTPAL, TUBA1A, TUBE1, TUT7, TWF1, TXNDC15,
TXNDC17, TXNL1, TYW3, TZMP1, UBA5, UBC, UBE2D3, UBE2E3, UBE2G1, UBE2J1, UBE2L6, UBQLN1, UBQLN1-AS1, UBR5, UBTF, UBXN11, UBXN2A, UCP2, ULK4, UNC50, UQCC2, UQCRC2, UQCRH, USP3, USP30,
USP48, USP7, USP7-AS1, USP8, UTP3, VAPA, VARS1, VASP, VGLL4, VHL, VPS33A, VPS36, VPS4A, VPS51, VTA1, VWA8, VWA8-AS1, WASHC2C, WASHC2FP, WBP4, WDR27, WDR33, WDR59, XBP1, XRN1,
XTBD1, XYLT2, YARS1, YTHDF2, YY1AP1, Y_RNA, Z93930.2, ZBED5, ZBED5-AS1, ZBTB11, ZBTB26, ZBTB34, ZBTB35, ZBTB4, ZC3H4, ZC3H7B, ZC3HAV1, ZDHHC15, ZDHHC7, ZFAND5, ZFC3H1, ZFP36, ZKSCAN3, ZKSCAN8, ZMYM3,
ZMYM5, ZNF143, ZNF143-AS1, ZNF207, ZNF280D, ZNF394, ZNF398, ZNF410, ZNF425, ZNF431, ZNF440, ZNF490, ZNF56P, ZNF592, ZNF706, ZNF710, ZNF770, ZNF786, ZNF791, ZNF827, ZNRF1, ZNRF2, ZXDC
